Organism: Homo sapiens
Source: miEAA, NPInter mature

microRNAs (85):
- hsa-miR-1207-3p
- hsa-miR-1225-3p
- hsa-miR-1229-3p
- hsa-miR-1276
- hsa-miR-1285-3p
- hsa-miR-132-3p
- hsa-miR-1323
- hsa-miR-133a-3p
- hsa-miR-133b
- hsa-miR-139-3p
- hsa-miR-147a
- hsa-miR-148a-3p
- hsa-miR-149-3p
- hsa-miR-150-3p
- hsa-miR-15a-3p
- hsa-miR-15b-3p
- hsa-miR-1915-3p
- hsa-miR-194-3p
- hsa-miR-197-3p
- hsa-miR-19a-3p
- hsa-miR-19b-1-5p
- hsa-miR-21-3p
- hsa-miR-2110
- hsa-miR-2114-3p
- hsa-miR-212-3p
- hsa-miR-2355-5p
- hsa-miR-23a-3p
- hsa-miR-23b-3p
- hsa-miR-24-2-5p
- hsa-miR-296-3p
- hsa-miR-29a-3p
- hsa-miR-29b-2-5p
- hsa-miR-29c-3p
- hsa-miR-302a-3p
- hsa-miR-30a-3p
- hsa-miR-30b-3p
- hsa-miR-30c-1-3p
- hsa-miR-30d-3p
- hsa-miR-3126-3p
- hsa-miR-3127-5p
- hsa-miR-3150a-3p
- hsa-miR-3153
- hsa-miR-3165
- hsa-miR-3175
- hsa-miR-3184-5p
- hsa-miR-3187-3p
- hsa-miR-3188
- hsa-miR-3190-5p
- hsa-miR-3202
- hsa-miR-338-3p
- hsa-miR-342-3p
- hsa-miR-34a-3p
- hsa-miR-34b-3p
- hsa-miR-34c-3p
- hsa-miR-361-3p
- hsa-miR-373-3p
- hsa-miR-4283
- hsa-miR-449a
- hsa-miR-449b-3p
- hsa-miR-449c-3p
- hsa-miR-486-3p
- hsa-miR-491-3p
- hsa-miR-495-3p
- hsa-miR-497-3p
- hsa-miR-518a-3p
- hsa-miR-520d-3p
- hsa-miR-524-3p
- hsa-miR-527
- hsa-miR-543
- hsa-miR-548a-3p
- hsa-miR-548e-3p
- hsa-miR-548f-3p
- hsa-miR-548o-3p
- hsa-miR-548v
- hsa-miR-548x-3p
- hsa-miR-554
- hsa-miR-576-3p
- hsa-miR-590-3p
- hsa-miR-593-3p
- hsa-miR-612
- hsa-miR-616-3p
- hsa-miR-619-3p
- hsa-miR-629-3p
- hsa-miR-665
- hsa-miR-942-5p

microRNA set: SV2A
